# regulation of viral entry into host cell (GO:0046596)

Organism: Homo sapiens
Source: miEAA, GO Annotations indirect mature

microRNAs (126):
hsa-miR-500b-3p, hsa-miR-1295b-5p, hsa-miR-3689f, hsa-miR-3672, hsa-miR-1182, hsa-miR-193a-5p, hsa-miR-29a-3p, hsa-miR-6504-3p, hsa-miR-6499-3p, hsa-miR-4482-5p, hsa-miR-6849-3p, hsa-miR-4668-3p, hsa-miR-4252, hsa-miR-6516-5p, hsa-miR-4537, hsa-miR-539-5p, hsa-miR-8070, hsa-miR-5186, hsa-miR-4438, hsa-miR-203a-5p, hsa-miR-431-5p, hsa-miR-4668-5p, hsa-miR-665, hsa-miR-3612, hsa-miR-3689b-5p,
hsa-miR-124-3p, hsa-miR-215-5p, hsa-miR-3161, hsa-miR-513c-3p, hsa-miR-876-3p, hsa-miR-29b-2-5p, hsa-miR-4731-5p, hsa-miR-6086, hsa-miR-1299, hsa-miR-377-5p, hsa-miR-6765-5p, hsa-let-7a-5p, hsa-miR-1256, hsa-miR-4633-3p, hsa-miR-6079, hsa-miR-502-5p, hsa-miR-6506-5p, hsa-miR-190a-5p, hsa-miR-6874-5p, hsa-miR-624-3p, hsa-miR-320a-3p, hsa-miR-759, hsa-miR-323a-5p, hsa-miR-6500-5p, hsa-miR-599,
hsa-miR-8055, hsa-miR-6807-5p, hsa-miR-378a-5p, hsa-miR-129-5p, hsa-miR-6511a-5p, hsa-miR-4524a-3p, hsa-miR-513a-3p, hsa-miR-4533, hsa-miR-4257, hsa-miR-1910-3p, hsa-miR-3194-3p, hsa-miR-3686, hsa-miR-3202, hsa-miR-4793-5p, hsa-miR-7977, hsa-miR-6805-3p, hsa-miR-875-3p, hsa-miR-3120-3p, hsa-miR-1304-5p, hsa-miR-3606-3p, hsa-miR-489-3p, hsa-miR-7161-5p, hsa-miR-586, hsa-miR-192-5p, hsa-miR-6780b-5p,
hsa-miR-34b-3p, hsa-miR-619-5p, hsa-miR-6864-3p, hsa-miR-448, hsa-miR-190b-5p, hsa-miR-6730-5p, hsa-miR-6840-3p, hsa-miR-4725-3p, hsa-miR-596, hsa-miR-7151-3p, hsa-miR-1912-3p, hsa-miR-3130-5p, hsa-miR-3913-3p, hsa-miR-3130-3p, hsa-miR-4271, hsa-miR-4705, hsa-miR-521, hsa-miR-6077, hsa-miR-1827, hsa-miR-218-5p, hsa-miR-2110, hsa-miR-26b-5p, hsa-miR-548u, hsa-miR-549a-3p, hsa-miR-877-3p,
hsa-miR-548c-3p, hsa-miR-526b-5p, hsa-miR-455-3p, hsa-miR-146a-5p, hsa-miR-8087, hsa-miR-5589-5p, hsa-miR-1206, hsa-miR-21-5p, hsa-miR-335-5p, hsa-miR-17-3p, hsa-miR-600, hsa-miR-650, hsa-miR-3689e, hsa-miR-3689a-5p, hsa-miR-3663-3p, hsa-miR-1227-3p, hsa-miR-4712-3p, hsa-miR-4695-5p, hsa-miR-5089-5p, hsa-miR-4775, hsa-miR-2467-3p, hsa-miR-6124, hsa-miR-5691, hsa-miR-4790-5p, hsa-miR-7151-5p,
hsa-miR-6128
